Organism: Mus musculus
Source: Enrichr library MGI Mammalian Phenotype Level 4 2024
Set type: genes associated with a phenotype
Resource: http://www.informatics.jax.org/

Genes (13):
- Cant1 (calcium activated nucleotidase 1)
- Micu1 (mitochondrial calcium uptake 1)
- Axin1 (axin 1)
- Npr2 (natriuretic peptide receptor 2)
- Wdr11 (WD repeat domain 11)
- Ifi27 (interferon, alpha-inducible protein 27)
- Htr1f (5-hydroxytryptamine (serotonin) receptor 1F)
- Chd1l (chromodomain helicase DNA binding protein 1-like)
- Tnfsf11 (tumor necrosis factor (ligand) superfamily, member 11)
- Fgf7 (fibroblast growth factor 7)
- Hoxc12 (homeobox C12)
- Dnase1l2 (deoxyribonuclease 1-like 2)
- Cyb561 (cytochrome b-561)

Gene list: Abnormal Tail Length MP:0011999
